microRNA set: Hif1an
Species: Mus musculus
Database: miEAA, NPInter mature

microRNAs (14):
- mmu-miR-101a-3p
- mmu-miR-125a-3p
- mmu-miR-125b-2-3p
- mmu-miR-186-3p
- mmu-miR-1958
- mmu-miR-1961
- mmu-miR-30a-3p
- mmu-miR-30e-3p
- mmu-miR-351-5p
- mmu-miR-434-3p
- mmu-miR-466g
- mmu-miR-6367
- mmu-miR-6394
- mmu-miR-98-5p
